ZKSCAN1 (zinc finger with KRAB and SCAN domains 1)
Homo sapiens, DoRothEA

Confidence scale: A (highest, curated) to E (lowest, predicted from motifs or co-expression)

Confidence C, positive mode of regulation (47):
ABLIM2 ACTB ADGRG1 ALDH3B1 ARHGAP22 ARHGEF19 BAZ2A BICRA CAPZB CHD9 CRB2 CYRIB CYTH1 DAB2IP DRC9 EGLN3 ELAVL1 EPHB4 EPOP FHAD1 GABBR2 GAS2L1 HOOK2 LTBP3 MED15
MSI2 MYEOV NFASC PEDS1 PIP5KL1 PRR5 PTPRF RAB11FIP5 RAI1 RALGDS RAPGEF3 RHOD RIPOR1 SEPTIN9 SMOX SPAG9 SULT2B1 TICAM1 TTC7B UBE2L3 UBE2V1 WHRN
